Organism: Sus scrofa
Source: Gene Ontology annotations
Aspect: molecular function
Evidence codes: IBA biological aspect of ancestor; IEA electronic annotation

Genes annotated directly: enables, IEA; IBA (4):
A0A287BD08, GK, GK2, GK5

GO term: glycerol kinase activity
Catalysis of the reaction: ATP + glycerol = sn-glycerol 3-phosphate + ADP + 2 H+.
Identifier: GO:0004370
Parent terms: is a kinase activity; is a phosphotransferase activity, alcohol group as acceptor
